Organism: Homo sapiens
Source: Probes & Drugs

Targets (8):
- CCNC (cyclin C): biochemical pActivity 9.0
- CDK19 (cyclin dependent kinase 19): biochemical pActivity 9.0
- CDK8 (cyclin dependent kinase 8): biochemical pActivity 9.34
- CDK9 (cyclin dependent kinase 9): biochemical pActivity 6.57
- DYRK1B (dual specificity tyrosine phosphorylation regulated kinase 1B): biochemical pActivity 7.09
- HASPIN (histone H3 associated protein kinase): biochemical pActivity 7.07
- HIPK1 (homeodomain interacting protein kinase 1): biochemical pActivity 6.8
- MAP3K19 (mitogen-activated protein kinase kinase kinase 19): biochemical pActivity 7.01

Compound: CDK8/19-IN-1
